microRNA set: NALCN
Species: Homo sapiens
Database: miEAA, NPInter mature

microRNAs (42):
hsa-miR-487a-3p, hsa-miR-548g-3p, hsa-miR-548q, hsa-miR-181a-2-3p, hsa-miR-139-3p, hsa-miR-222-3p, hsa-miR-656-3p, hsa-miR-15b-3p, hsa-miR-381-3p, hsa-miR-302c-3p, hsa-miR-1200, hsa-miR-3118, hsa-miR-361-3p, hsa-miR-1278, hsa-miR-374a-3p, hsa-miR-1183, hsa-miR-154-3p, hsa-miR-182-3p, hsa-miR-4327, hsa-miR-551b-3p, hsa-miR-501-3p, hsa-miR-569, hsa-miR-18a-3p, hsa-miR-588, hsa-miR-4263,
hsa-miR-500a-3p, hsa-miR-576-3p, hsa-miR-20a-3p, hsa-miR-3074-3p, hsa-miR-1301-3p, hsa-miR-580-3p, hsa-miR-616-3p, hsa-miR-636, hsa-miR-1272, hsa-miR-532-3p, hsa-miR-485-3p, hsa-miR-668-3p, hsa-miR-4282, hsa-miR-300, hsa-miR-409-3p, hsa-miR-3182, hsa-miR-151a-3p
